Disease: immunodeficiency 73b with defective neutrophil chemotaxis and lymphopenia
Species: Drosophila melanogaster
Database: Alliance of Genome Resources disease annotations
Description: A combined immunodeficiency characterized by onset of recurrent infections in infancy or early childhood and variable immune system abnormalities including B- and T-cell lymphopenia, decreased immunoglobulin subsets, decreased TCR excision circles and dysfunctional T cells, decreased NK cells, neutropenia, and impaired neutrophil chemotaxis that has material basis in heterozygous gain-of-function mutation in the RAC2 gene on chromosome 22q13.1.
Identifier: DOID:0112061
Synonyms: IMD73B; Immunodeficiency 73B
Parent terms: is a autosomal dominant disease; is a combined immunodeficiency
Evidence codes: IEA electronic annotation

Associated genes (2):
- Rac1 (Rac1): implicated via orthology, IEA based on RAC2 (Hsa), Rac2 (Mmu)
- Rac2 (Rac2): implicated via orthology, IEA based on RAC2 (Hsa), Rac2 (Mmu)
